Organism: Homo sapiens
Source: Gene Ontology annotations
Aspect: molecular function
Evidence codes: IEA electronic annotation; IPI physical interaction; ISS sequence or structural similarity

Genes annotated directly (3):
- CALM3 (calmodulin 3): enables, IEA
- NHERF1 (NHERF family PDZ scaffold protein 1): enables, IPI with UniProtKB:P31422 PMID:28392297
- NHERF2 (NHERF family PDZ scaffold protein 2): enables, ISS

GO term: type 3 metabotropic glutamate receptor binding
Binding to a type 3 metabotropic glutamate receptor.
Identifier: GO:0031800
Parent terms: is a G protein-coupled glutamate receptor binding
